Organism: Bos taurus
Source: Gene Ontology annotations
Aspect: biological process
Evidence codes: IEA electronic annotation; ISS sequence or structural similarity

Genes annotated directly (4):
- MME (membrane metalloendopeptidase): involved in, ISS; IEA
- PLA2R1 (phospholipase A2 receptor 1): involved in, ISS
- ROMO1 (reactive oxygen species modulator 1): involved in, ISS; IEA
- SERPINE1 (serpin family E member 1): involved in, ISS

Genes annotated directly: involved in, IEA (5):
- WNT16 (Wnt family member 16)
- CDKN2A (cyclin dependent kinase inhibitor 2A)
- CDKN1A (cyclin dependent kinase inhibitor 1A)
- ATR (ATR serine/threonine kinase)
- TERT (telomerase reverse transcriptase)

GO term: replicative senescence
The process by which normal somatic cells reach an irreversible stage of cell cycle arrest following multiple rounds of replication; this end stage is associated with marked changes in gene expression and function. This is a natural barrier to unlimited proliferation of somatic cells, and is believed to be contolled by telomere shortening.
Identifier: GO:0090399
Parent terms: is a cell cycle process
